GO term: DNA-binding transcription repressor activity, RNA polymerase II-specific
Species: Candida tropicalis MYA-3404
Database: Gene Ontology annotations
Description: A DNA-binding transcription factor activity that represses or decreases the transcription of specific gene sets transcribed by RNA polymerase II.
Identifier: GO:0001227
Synonyms: RNA polymerase II transcription regulatory region sequence-specific DNA binding transcription factor activity involved in negative regulation of transcription; transcriptional repressor activity, RNA polymerase II transcription regulatory region sequence-specific DNA binding
Parent terms: is a DNA-binding transcription factor activity, RNA polymerase II-specific; is a DNA-binding transcription repressor activity
Aspect: molecular function
Evidence codes: IEA electronic annotation

Genes annotated directly (2):
- ZCF21 (Zcf21p): enables, IEA
- ZCF8 (Zcf8p): enables, IEA
